LN-405
Homo sapiens, Harmonizome dataset COSMIC Cell Line Gene CNV Profiles

Set type: cell line
Association: gene-cell line associations by copy number variation of gene across cell lines
Measurement: copy number variation by microarray

Low copy number (25):
CXADRP2, OR4M2, OR4N3P, PACRG-AS1, DKFZp451B082, QKI, CAHM, OR4N4, PACRG, LOC646214, DLEU1, LOC727924, REREP3, PSG11, CHEK2P2, GOLGA6L6, HERC2P7, GOLGA8CP, PRKN, NF1P2, POTEB, NBEAP1, HERC2P3, PSG4, LOC284344
